Gene set: proteolysis involved in cellular protein catabolic process (GO:0051603)
Species: Saccharomyces cerevisiae
Database: YeastEnrichr library GO Biological Process 2018
Set type: genes annotated to a Gene Ontology biological process

Genes (38):
AFG1, PRE3, RPS31, MDM30, PRE10, PRC1, SSA3, PRE4, RKR1, PUP3, MOT2, RUB1, MGR1, PRE5, PRE9, RPL40B, OMA1, YPF1, MCA1, MGR3, PIM1, PUP1, STE23, PNG1, KEX1,
CPS1, PRE8, PRE6, MDJ1, PRE2, PUP2, PRE7, PEP4, YME1, RPL40A, CYM1, PRE1, SCL1
